Organism: Homo sapiens
Source: Harmonizome dataset NURSA Protein Complexes
Set type: protein complex
Association: protein-protein complex associations by identification of protein in complex recovered using IP-MS
Measurement: protein complex by immuno-precipitation followed by mass spectrometry

Genes (284):
ILF3, HNRNPM, CKAP5, TBL1XR1, AP2A1, KPNB1, MRE11, SMC3, PBRM1, PTK2, POLR2A, FHOD3, SNX29, SMARCA1, SF3B2, PCBP1, ENO1, DIAPH1, RPL10A, RPLP1, KIF20A, DDX46, RPL7A, MVB12A, NCAPH2,
MDC1, CCT2, NCAPH, PPARG, THRAP3, SNRNP200, HNRNPUL2, GCN1, HRNR, ARID2, SYNE1, HCFC1, ASXL2, FMR1, SORBS3, RFC4, FXR1, HSPA4L, CFAP90, VIM, ACTB, PHF8, OGDH, PRPF31, MYCBP2,
SUB1, SLTM, MTA2, LMNA, HNRNPK, TRIM25, ENO2, ACTG1, RFC2, SACK1G, TUBB2A, RARS1, RACGAP1, RPL11, EPRS1, HNRNPU, INTS3, GTF3C3, S100A7, BABAM2, PALB2, H1-2, ATP5F1A, AKAP8, CHTOP,
ZNF638, RFC5, NUCLEOLIN, B3GLCT, SPTB, BAZ2A, TOP1, ELAVL1, RPL27, DNAJC9, KIF23, DLST, UTP18, PYCR2, MSH6, GTF3C4, SIGLEC7, DDX17, BRCC3, ABRAXAS2, GNGT1, RPL3, GTF3C5, MBD2, EEF1A2,
HSPA9, CLASP1, PHF10, TRIM39, CCT5, EPB41L2, STK3, MCM4, PUF60, GMIP, COPZ1, UIMC1, TUBA1C, GTF2I, RFPL4A, HSP90AB1, ACOT7, ABRAXAS1, GTF3C2, S100A9, SNRPD3, MED12L, SCAF11, RAB7A, HNRNPR,
SEPTIN9, PSMC1, TPR, TTN, WRNIP1, EEF2, TUBB4B, RBM28, DYNC1H1, RAD50, SMC2, PRKDC, PAXIP1, TLE3, AGGF1, DDX11, MAPKBP1, TP53BP1, RUVBL1, EFTUD2, NAT10, HDAC2, WIZ, DIDO1, CCT8,
SMARCA4, RBM39, TARDBP, TRIM28, IQGAP1, HSP90B1, RANGAP1, HSP90AA1, CSPG4, H2AC25, RPS17, EBNA1BP2, NOP2, HSPA2, TAF4, PRRC2C, PRPF3, DDX5, PRRC2A, SPTBN1, POLR1G, ACTA2, TMPO, AHCTF1, BABAM1,
MRGBP, NUMA1, RUVBL2, RPLP2, TOP2B, STX16, MISP, PSMD2, CEP131, SMC1A, HSPA4, BRCA1, NBN, ARHGEF2, RPLP0, AZGP1, FXR2, CCT6A, DDX3X, SMARCC2, RPL19, CLTC, DFFA, EIF4G1, DKC1,
CCP110, POU5F1B, SF3A1, TCOF1, RFX5, BARD1, PRPH, TUBA3C, CCT3, CHD5, SMARCA5, UBA52, SPTAN1, SF3B1, PARN, DDX23, PLOD3, CAND1, NUMBL, PHF12, XAB2, TBC1D15, DDX21, NOP56, MAD1L1,
MKI67, AFAP1, HSPB1, HSPD1, LCN1, DCD, MSH2, FLNA, RPS14, MYH9, ZC3H11A, SLX9, FYTTD1, TUBB2B, RIF1, HSPA8, HSPA1B, DDB1, IPO7, DDX47, CDC5L, MATR3, TOP2A, TCP1, AP1S1,
CREBBP, INTS1, NPM1, GATAD2B, SART1, CSE1L, FNBP4, TUBB, CHD8, TUBA3E, RBM25, HSPA1L, SMARCA2, DSP, SRP14, PATL1, TAF6, RAB15, HSPA5, TUBB3, SMC4, RPS3, PARP1, ZMYND8, EP300,
CDK2, RANBP2, DNM2, PPP1R10, NPEPPS, RPL23AP5, TUBA1A, PDS5A, HSPA6

Set: BL2839 (UIMC1)
